# SMARCA2 (SWI/SNF related BAF chromatin remodeling complex subunit ATPase 2) (part 5 of 5)

Organism: Homo sapiens
Source: GTRD 20.06
Method: at least one ChIP-seq meta-cluster of the factor in the promoter, -1000 to +100 bp from the transcription start site

Bound genes, continued:
RUNX2, RUSC1, RUSC1-AS1, RUSC2, RUSF1, RUSF1-DT, RUVBL1, RWDD1, RWDD2A, RWDD3, RWDD3-DT, RWDD4, RXFP1, RXFP3, RXFP4, RXRA, RXRB, RXYLT1, RXYLT1-AS1, S100A1, S100A10, S100A11, S100A13, S100A16, S100A2,
S100A3, S100A4, S100A5, S100PBP, S1PR1, S1PR2, S1PR5, SAAL1, SACK1A, SACK1D, SACK1E, SACK1G, SACM1L, SAE1, SAFB, SALL1, SALL2, SAMD10, SAMD11, SAMD12, SAMD13, SAMD15, SAMD3, SAMD4A, SAMD4B,
SAMD8, SAMHD1, SANBR, SAP130, SAP18, SAP25, SAP30, SAP30-DT, SAP30L, SAP30L-AS1, SAR1A, SAR1B, SARAF, SARNP, SARS2, SASH1, SAT1, SAT1-DT, SATB1, SATB2, SATB2-AS1, SAV1, SAXO1, SAXO2, SAYSD1,
SBF2, SBF2-AS1, SBK2, SBK3, SBNO1, SBNO1-AS1, SBNO2, SC5D, SCAANT1, SCAF1, SCAF11, SCAF4, SCAF8, SCAI, SCAMP1, SCAMP1-AS1, SCAMP2, SCAMP3, SCAMP4, SCAMP5, SCAND1, SCAP, SCAPER, SCARB1, SCARB2,
SCARF2, SCARNA13, SCARNA16, SCARNA17, SCARNA2, SCAT8, SCD5, SCFD1, SCFD2-AS1, SCG2, SCG5, SCG5-AS1, SCGN, SCHIP1, SCLT1, SCLY, SCMH1, SCMH1-DT, SCML4, SCN1A, SCN2A, SCN4B, SCN7A, SCN8A, SCN9A,
SCNN1A, SCO1, SCO2, SCOC, SCP2, SCRIB, SCRN2, SCRT1, SCUBE2, SCYL1, SCYL2, SCYL2P1, SCYL3, SDAD1, SDAD1P1, SDC2, SDC4, SDCBP2, SDCBP2-AS1, SDCCAG8, SDE2, SDF2, SDF2L1, SDHA, SDHAF2,
SDHAP1, SDHAP2, SDHAP3, SDHAP4, SDHC, SDHD, SDK1-AS1, SDR39U1, SEC11A, SEC11C, SEC13, SEC14L1, SEC14L2, SEC16A, SEC22A, SEC22B, SEC22C, SEC23A-AS1, SEC23B, SEC23IP, SEC24B, SEC24B-AS1, SEC24D, SEC31A, SEC61A2,
SEC61B, SEC61G-DT, SEC62, SEC63, SECISBP2, SECISBP2L, SEH1L, SEL1L3, SELENBP1, SELENOF, SELENOH, SELENOI, SELENOK, SELENOM, SELENOO, SELENOOLP, SELENOP, SELENOS, SELENOT, SELENOV, SELENOW, SEMA3A, SEMA3B, SEMA3C, SEMA3D,
SEMA3F, SEMA4A, SEMA4B, SEMA4C, SEMA4F, SEMA4G, SEMA5A, SEMA5B, SEMA6A, SEMA6B, SEMA6D, SEMA7A, SENP1, SENP2, SENP3, SENP6, SENP8, SEPHS1, SEPSECS, SEPTIN1, SEPTIN10, SEPTIN11, SEPTIN2, SEPTIN4-AS1, SEPTIN7,
SEPTIN7-DT, SEPTIN7P1, SEPTIN8, SEPTIN9, SEPTIN9-DT, SERAC1, SERBP1, SERF2, SERGEF, SERHL2, SERINC4, SERINC5, SERP1, SERPINB1, SERPINB10, SERPINB6, SERPINB8, SERPINE1, SERPINE2, SERPINF1, SERPINF2, SERPING1, SERPINH1, SERPINI1, SERTAD1,
SERTAD2, SERTAD3, SERTAD3-AS1, SERTAD4, SESN1, SESN2, SESN3, SESTD1, SET, SETBP1, SETD1A, SETD1B, SETD3, SETD4, SETD5, SETD6, SETD9, SETDB2, SETMAR, SETX, SEZ6, SEZ6L2, SF1, SF3A1, SF3A2,
SF3B1, SF3B2, SF3B3, SF3B6, SFI1, SFMBT1, SFMBT2, SFN, SFR1, SFRP4, SFSWAP, SFT2D1, SFT2D2, SFT2D3, SFTA1P, SFTA2, SFXN2, SFXN4, SFXN5, SGCD, SGCE, SGCZ, SGF29, SGIP1, SGK1,
SGK3, SGMS1, SGO1, SGO2, SGPL1, SGPP1, SGSH, SGSM2, SH2B1, SH2B2, SH2B3, SH2D3C, SH2D4A, SH2D5, SH2D6, SH3BGR, SH3BGRL2, SH3BGRL3, SH3BP1, SH3BP2, SH3BP4, SH3BP5, SH3BP5L, SH3D19, SH3GL1,
SH3GL3, SH3GLB1, SH3GLB2, SH3PXD2A, SH3RF1, SH3RF2, SH3RF3, SH3TC1, SH3TC2, SH3TC2-DT, SH3YL1, SHANK2, SHARPIN, SHB, SHC1, SHC2, SHC4, SHCBP1, SHFL, SHH, SHISA2, SHISA4, SHISA5, SHISA9, SHISAL2B,
SHKBP1, SHLD1, SHLD2, SHLD3, SHMT1, SHMT2, SHOC1, SHOC2, SHOX2, SHPK, SHPRH, SHROOM1, SHROOM2, SHROOM3, SHTN1, SIAH1, SIAH2, SIDT2, SIGIRR, SIK2, SIK3, SIKE1, SIL1, SIN3A, SIN3B,
SINHCAF, SIPA1, SIPA1L1, SIPA1L3, SIRAL1, SIRAL2, SIRLNT, SIRPA, SIRT1, SIRT2, SIRT3, SIRT5, SIRT7, SIVA1, SIX2, SIX4, SIX5, SKA2, SKA3, SKIC2, SKIDA1, SKIL, SKP1, SKP1P5, SKP2,
SLAIN2, SLBP, SLC11A2, SLC12A1, SLC12A2, SLC12A2-DT, SLC12A4, SLC12A5, SLC12A5-AS1, SLC12A6, SLC12A8, SLC12A9, SLC13A3, SLC14A1, SLC15A1, SLC15A4, SLC16A1, SLC16A13, SLC16A14, SLC16A3, SLC16A4, SLC16A5, SLC16A7, SLC17A7, SLC17A9,
SLC18B1, SLC19A1, SLC19A2, SLC19A3, SLC1A2, SLC1A3, SLC1A4, SLC1A5, SLC20A1, SLC20A2, SLC22A17, SLC22A23, SLC22A4, SLC22A5, SLC23A2, SLC24A1, SLC25A1, SLC25A10, SLC25A12, SLC25A13, SLC25A19, SLC25A21, SLC25A22, SLC25A23, SLC25A25,
SLC25A26, SLC25A28, SLC25A3, SLC25A30, SLC25A35, SLC25A36, SLC25A37, SLC25A39, SLC25A4, SLC25A40, SLC25A42, SLC25A44, SLC25A45, SLC25A48, SLC25A5, SLC25A5-AS1, SLC25A51, SLC25A6, SLC26A1, SLC26A11, SLC26A2, SLC26A6, SLC26A7, SLC27A1, SLC27A2,
SLC27A3, SLC27A4, SLC27A5, SLC27A6, SLC29A1, SLC29A2, SLC29A3, SLC2A1, SLC2A1-DT, SLC2A10, SLC2A14, SLC2A3, SLC2A4RG, SLC2A6, SLC2A8, SLC30A1, SLC30A10, SLC30A2, SLC30A3, SLC30A4, SLC30A5, SLC30A6, SLC30A6-DT, SLC30A7, SLC31A1,
SLC31A2, SLC33A1, SLC33A2, SLC34A1, SLC35A1, SLC35A3, SLC35A4, SLC35A5, SLC35B1, SLC35B2, SLC35B3, SLC35B4, SLC35D1, SLC35D3, SLC35D4, SLC35E1, SLC35E3, SLC35E4, SLC35F2, SLC35F5, SLC35F6, SLC35G2, SLC35H1, SLC36A1, SLC36A4,
SLC37A1, SLC37A3, SLC37A4, SLC38A1, SLC38A10, SLC38A12, SLC38A2, SLC38A2-AS1, SLC38A4-AS1, SLC38A6, SLC38A7, SLC38A9, SLC39A1, SLC39A13, SLC39A13-AS1, SLC39A14, SLC39A3, SLC39A4, SLC39A6, SLC39A7, SLC3A2, SLC40A1, SLC41A1, SLC41A2, SLC41A3,
SLC41A3-AS1, SLC43A2, SLC43A3, SLC44A1, SLC44A2, SLC44A3, SLC44A3-AS1, SLC44A4, SLC45A3, SLC46A1, SLC46A3, SLC47A1, SLC48A1, SLC49A4, SLC4A11, SLC4A1AP, SLC4A2, SLC4A3, SLC4A4, SLC4A7, SLC50A1, SLC52A2, SLC52A3, SLC5A11, SLC5A4-AS1,
SLC5A6, SLC60A1, SLC60A2, SLC60A2-DT, SLC60A2P1, SLC61A1, SLC66A1, SLC66A2, SLC66A3, SLC67A1, SLC6A11, SLC6A17, SLC6A20, SLC6A6, SLC71A1, SLC71A3P, SLC75A1, SLC7A11, SLC7A2, SLC7A5, SLC7A6, SLC7A6OS, SLC7A7, SLC7A8, SLC8A2,
SLC8A3, SLC8B1, SLC9A1, SLC9A2, SLC9A3-OT1, SLC9A5, SLC9A8, SLC9A9, SLC9B1, SLC9B2, SLC9D1, SLCO2A1, SLCO2B1, SLCO4A1, SLEAR, SLF1, SLF2, SLFN12, SLIRP, SLIRP-OT1, SLIT2-IT1, SLK, SLMAP, SLU7, SLX4IP,
SLX9, SMAD1, SMAD2, SMAD3, SMAD3-AS1, SMAD5, SMAD6, SMAD7, SMAGP, SMAP1, SMAP2, SMARCA1, SMARCA2, SMARCA4, SMARCAD1, SMARCAD1-DT, SMARCB1, SMARCC1, SMARCC2, SMARCD1, SMARCD2, SMC1B, SMC2, SMC3, SMC4,
SMC5, SMC6, SMCHD1, SMCO2, SMCO4, SMDT1, SMG1, SMG1P1, SMG1P3, SMG1P5, SMG5, SMG6, SMG7, SMG7-AS1, SMG8, SMG9, SMIM1, SMIM10L1, SMIM12, SMIM13, SMIM14, SMIM14-DT, SMIM15, SMIM2-AS1, SMIM20,
SMIM26, SMIM29, SMIM36, SMIM43, SMIM5, SMNDC1, SMO, SMOX, SMPD1, SMPD2, SMPD3, SMPD4, SMPD4BP, SMU1, SMURF2, SMYD2, SMYD3, SMYD3-AS1, SMYD4, SMYD5, SNAI1, SNAI2, SNAI3, SNAI3-AS1, SNAP23,
SNAP25, SNAP25-AS1, SNAP29, SNAP47, SNAPC2, SNAPC3, SNAPC5, SNCG, SND1, SNF8, SNHG1, SNHG10, SNHG11, SNHG12, SNHG16, SNHG17, SNHG20, SNHG21, SNHG25, SNHG26, SNHG29, SNHG31, SNHG32, SNHG4, SNHG5,
SNHG7, SNHG8, SNORA13, SNORA14B, SNORA16A, SNORA17A, SNORA17B, SNORA21, SNORA24, SNORA26, SNORA3A, SNORA3B, SNORA48, SNORA50C, SNORA57, SNORA64, SNORA68, SNORA71D, SNORA73A, SNORA73B, SNORA74D, SNORA78, SNORA80D, SNORA84, SNORC,
SNORD101, SNORD104, SNORD110, SNORD116-5, SNORD12, SNORD12B, SNORD12C, SNORD13, SNORD15A, SNORD17, SNORD1C, SNORD2, SNORD23, SNORD24, SNORD25, SNORD26, SNORD27, SNORD28, SNORD32A, SNORD33, SNORD34, SNORD35A, SNORD35B, SNORD38A, SNORD43,
SNORD45B, SNORD48, SNORD49A, SNORD50B, SNORD52, SNORD54, SNORD56, SNORD56B, SNORD57, SNORD59A, SNORD65, SNORD83A, SNORD84, SNORD88B, SNORD93, SNORD95, SNORD96A, SNPH, SNRK, SNRNP200, SNRNP27, SNRNP40, SNRNP70, SNRPA1, SNRPA1-DT,
SNRPB, SNRPB2, SNRPC, SNRPD2, SNRPD3, SNRPE, SNRPF, SNRPF-DT, SNRPG, SNTB2, SNTG1, SNTG2, SNU13, SNUPN, SNX1, SNX11, SNX13, SNX14, SNX15, SNX16, SNX17, SNX18, SNX19, SNX2, SNX21,
SNX22, SNX24, SNX25, SNX25P1, SNX27, SNX29, SNX29P2, SNX3, SNX30, SNX30-DT, SNX33, SNX5, SNX6, SNX7, SNX8, SNX9, SOAT1, SOBP, SOCS1, SOCS2, SOCS2-AS1, SOCS3, SOCS3-DT, SOCS4, SOCS5,
SOCS6, SOCS7, SOD1, SOD2, SON, SORBS1, SORBS2, SORBS3, SORCS1, SORT1, SOS1, SOS2, SOSTDC1, SOWAHC, SOWAHD, SOX12, SOX13, SOX15, SOX18, SOX2, SOX2-OT, SOX5, SOX6, SOX7, SOX9,
SOX9-AS1, SP100, SP110, SP140L, SP3, SP4, SP5, SP7, SP9, SPA17, SPAAR, SPACA9, SPAG1, SPAG16, SPAG4, SPAG5, SPAG7, SPAG9, SPARC, SPARCL1, SPART, SPART-AS1, SPAST, SPATA1, SPATA12,
SPATA13, SPATA17, SPATA18, SPATA2, SPATA20, SPATA24, SPATA2L, SPATA33, SPATA41, SPATA6, SPATA6L, SPATS2, SPC25, SPCS1, SPCS2, SPCS3, SPDL1, SPECC1, SPECC1L, SPECC1L-ADORA2A, SPEN, SPEN-AS1, SPESP1, SPG21, SPHK1,
SPHK2, SPICE1, SPIDR, SPIN1, SPINDOC, SPIRE1, SPIRE2, SPMIP5, SPNS1, SPNS2, SPOCD1, SPOCK1, SPOCK2, SPOP, SPOPL, SPOUT1, SPPL2A, SPPL2B, SPPL3, SPRED1, SPRED2, SPRED3, SPRING1, SPRR1B, SPRTN,
SPRY1, SPRY2, SPRY4, SPRYD4, SPRYD7, SPSB1, SPSB3, SPTAN1, SPTB, SPTBN1, SPTBN4, SPTLC1, SPTLC2, SPTSSB, SPTY2D1, SQLE, SQLE-DT, SQOR, SQSTM1, SRA1, SRBD1, SRC, SRCAP, SRCAP-AS1, SRCIN1,
SRD5A1, SRD5A3, SRD5A3-AS1, SREBF1, SREK1, SREK1IP1, SRF, SRGAP1, SRGAP2, SRGAP3, SRP14, SRP14-DT, SRP14P4, SRP19, SRP54, SRP68, SRP72P2, SRPK1, SRPX2, SRR, SRRM1, SRRM2, SRRM2-AS1, SRRM4, SRRM5,
SRRT, SRSF1, SRSF10, SRSF11, SRSF2, SRSF3, SRSF4, SRSF5, SRSF6, SRSF7, SRSF9, SRXN1, SS18, SS18L1, SS18L2, SSB, SSBP1, SSBP2, SSBP3, SSBP4, SSC4D, SSC5D, SSH1, SSH2, SSH3,
SSNA1, SSPN-AS1, SSR1, SSR1P2, SSR4, SSR4P1, SSRP1, SSTR2, SSTR5, SSTR5-AS1, SSU72-AS1, SSX2IP, ST13, ST3GAL1, ST3GAL2, ST3GAL3, ST3GAL5, ST3GAL6, ST6GAL1, ST6GALNAC3, ST6GALNAC4, ST7-AS1, ST7-AS2, ST7-OT4, ST7L,
ST8SIA1, ST8SIA5, ST8SIA5-DT, STAC2, STAG1, STAG1-DT, STAG2, STAG3L3, STAG3L4, STAG3L5P, STAM, STAM-DT, STAM2, STAMBP, STAMBPL1, STAP2, STARD10, STARD13, STARD13-AS, STARD4, STARD4-AS1, STARD7, STARD9, STAT1, STAT3,
STAT4-AS1, STAT5A, STAT5B, STAT6, STAU1, STAU2, STC2, STEAP1, STEAP3, STIM1, STIM1-AS1, STIM2, STIM2-AS1, STIMATE, STIMATE-MUSTN1, STING1, STIP1, STK10, STK11, STK16, STK17A, STK17B, STK24, STK25, STK3,
STK31, STK32B, STK32C, STK35, STK36, STK4-DT, STK40, STKLD1, STMN1, STMN3, STMP1, STN1, STOML1, STOML2, STON1-GTF2A1L, STON2, STOX1, STOX2, STPG1, STPG4, STRA6, STRADB, STRBP, STRIP2, STRN,
STRN3, STRN4, STT3A, STT3B, STUB1, STUM, STX10, STX11, STX12, STX16, STX16-NPEPL1, STX17, STX18, STX18-AS1, STX1A, STX3, STX4, STX5, STX5-DT, STX8, STXBP1, STXBP2, STXBP3, STXBP4, STXBP5,
STXBP5-AS1, STXBP6, STYX, STYXL1, SUB1, SUCLA2, SUCLA2-AS1, SUCLG1, SUCLG2-DT, SUCO, SUDS3, SUFU, SUGCT, SUGP1, SUGP2, SUGT1-DT, SUGT1P1, SUGT1P3, SULF2, SULT1C4, SULT1E1, SULT6B1, SUMF2, SUMO3, SUN1,
SUN2, SUOX, SUPT20H, SUPT3H, SUPT4H1, SUPT5H, SUPT6H, SUPT7L, SURF1, SURF2, SURF4, SUSD1, SUSD2, SUSD3, SUV39H2, SUZ12, SVBP, SVEP1, SVIL, SVIP, SVOP, SWAP70, SWI5, SWSAP1, SWT1,
SYAP1, SYBU, SYCE2, SYCP2, SYCP2L, SYDE2, SYF2, SYK, SYMPK, SYN3, SYNC, SYNCRIP, SYNE1, SYNE2, SYNE3-AS1, SYNGAP1, SYNGR2, SYNGR3, SYNGR4, SYNJ1, SYNJ2, SYNPO, SYNPO2, SYNRG, SYPL1,
SYS1, SYS1-DBNDD2, SYT1, SYT12, SYT2, SYT4, SYT5, SYT6, SYTL1, SYTL2, SYVN1, SZRD1, SZT2, TAAR3P, TAB2, TACC1, TACC2, TADA2A, TADA2B, TADA3, TAF10, TAF12, TAF15, TAF1B, TAF1D,
TAF3, TAF4B, TAF5, TAF5L, TAF6, TAF7, TAF8, TAF9, TAFA2, TAFA4, TAFAZZIN, TAGLN, TAGLN2, TALDO1, TAMALIN, TAMM41, TANC1, TANC2, TANGO2, TANGO6, TANK, TAOK1, TAOK2, TAP1, TAP2,
TAPBPL, TAPT1, TAPT1-AS1, TARBP1, TARDBP, TARS1, TARS3, TAS1R1, TASOR, TASOR2, TATDN1, TATDN2, TATDN3, TAX1BP1-AS1, TAX1BP3, TBC1D1, TBC1D10B, TBC1D10C, TBC1D12, TBC1D13, TBC1D14, TBC1D16, TBC1D17, TBC1D19, TBC1D20,
TBC1D22A, TBC1D22B, TBC1D23, TBC1D24, TBC1D30, TBC1D31, TBC1D32, TBC1D3P7, TBC1D4, TBC1D5, TBC1D8, TBC1D8-AS1, TBC1D9, TBCA, TBCCD1, TBCD, TBCEL, TBCK, TBK1, TBKBP1, TBL1X, TBL1XR1, TBL2, TBL3, TBP,
TBPL1, TBX18, TBX2, TBX21, TBX3, TBXAS1, TCAF1, TCAIM, TCEA1, TCEA2, TCEA3, TCEANC, TCERG1, TCF12, TCF19, TCF20, TCF24, TCF25, TCF3, TCF4, TCF7, TCF7L1, TCF7L2, TCFL5, TCHP,
TCIM, TCIRG1, TCOF1, TCP1, TCP11L1, TCTA, TCTN1, TDG, TDP2, TDRD10, TDRP, TEAD1, TEAD2, TEAD3, TEAD4, TECPR1, TECPR2, TECR, TEDC1, TEDC2-AS1, TEF, TEFM, TEK, TEKT1, TELO2,
TEN1, TEN1-CDK3, TENM2, TENM3, TENT2, TENT4A, TENT4B, TENT5A, TENT5C, TENT5C-DT, TEPSIN, TERF2, TERT, TESC, TESMIN, TET1, TET2, TET3, TEX10, TEX14, TEX15, TEX2, TEX22, TEX26-AS2, TEX264,
TEX38, TEX41, TEX9, TFAM, TFAP2A, TFAP2C, TFAP2E-AS1, TFAP4, TFCP2, TFCP2L1, TFDP1, TFDP2, TFE3, TFEB, TFG, TFPI, TFRC, TG, TGFA, TGFB1I1, TGFB3, TGFBI, TGFBR1, TGFBR2, TGFBR3,
TGFBR3L, TGFBRAP1, TGIF1, TGIF2, TGIF2-RAB5IF, TGILR, TGM2, TGOLN2, TGS1, THADA, THAP1, THAP12, THAP2, THAP4, THAP5, THAP7, THAP7-AS1, THAP8, THAP9, THAP9-AS1, THBS1, THBS2, THBS3, THBS3-AS1, THBS4,
THBS4-AS1, THEM4, THEM6, THOC1, THOC5, THOC6, THOC7, THOP1, THRA, THRB, THSD1, THTPA, THUMPD2, THUMPD3, THUMPD3-AS1, THYN1, TIA1, TIAL1, TIAM1, TIFA, TIGAR, TIGD1, TIGD2, TIGD4, TIGD5,
TIGD6, TILRLS, TIMELESS, TIMM13, TIMM17A, TIMM22, TIMM23B, TIMM29, TIMM44, TIMM50, TIMM8B, TIMM9, TIMMDC1, TIMP1, TIMP2, TINF2, TIPARP, TIPE1, TIPIN, TJAP1, TJP1, TJP2, TJP3, TK2, TKFC,
TLCD1, TLCD3A, TLCD3B, TLE1, TLE1-DT, TLE3, TLE4, TLE5, TLE6, TLK1, TLK2, TLL2, TLN1, TLN2, TLNRD1, TLR1, TLR4, TLR6, TLX2, TM2D1, TM2D2, TM2D3, TM4SF1-AS1, TM4SF18, TM4SF19-AS1,
TM4SF4, TM7SF2, TM7SF3, TM9SF1, TM9SF2, TM9SF4, TMBIM1, TMBIM4, TMBIM6, TMC1, TMC6, TMC7, TMCC1, TMCC1-DT, TMCC3, TMCO1, TMCO4, TMCO6, TMED1, TMED10, TMED2, TMED3, TMED5, TMED8, TMED9,
TMEM100, TMEM101, TMEM105, TMEM106C, TMEM109-DT, TMEM11, TMEM11-DT, TMEM116, TMEM117, TMEM120B, TMEM121, TMEM123, TMEM123-DT, TMEM127, TMEM130, TMEM131, TMEM131L, TMEM132A, TMEM132B, TMEM134, TMEM135, TMEM138, TMEM139, TMEM140, TMEM141,
TMEM144, TMEM147, TMEM147-AS1, TMEM14A, TMEM14B, TMEM14B-DT, TMEM14C, TMEM150A, TMEM154, TMEM165, TMEM167B, TMEM167B-DT, TMEM169, TMEM170A, TMEM170B, TMEM175, TMEM177, TMEM178A, TMEM179B, TMEM18, TMEM18-DT, TMEM181, TMEM182, TMEM183A, TMEM183AP4,
TMEM184A, TMEM184B, TMEM185B, TMEM186, TMEM192, TMEM198, TMEM198B, TMEM200A, TMEM200B, TMEM203, TMEM209, TMEM212, TMEM214, TMEM217, TMEM218, TMEM219, TMEM220, TMEM220-AS1, TMEM222, TMEM223, TMEM230, TMEM231, TMEM234, TMEM237, TMEM242,
TMEM243, TMEM245, TMEM25, TMEM250, TMEM253, TMEM254, TMEM255B, TMEM256, TMEM259, TMEM260, TMEM263, TMEM263-DT, TMEM266, TMEM267, TMEM268, TMEM30A-DT, TMEM30CP, TMEM33, TMEM35B, TMEM37, TMEM39A, TMEM41A, TMEM41B, TMEM42, TMEM43,
TMEM50B, TMEM51, TMEM51-AS1, TMEM52, TMEM60, TMEM62, TMEM63A, TMEM63B, TMEM64, TMEM65, TMEM68, TMEM69, TMEM71, TMEM72-AS1, TMEM74B, TMEM79, TMEM80, TMEM87A, TMEM87B, TMEM8B, TMEM9, TMEM97, TMEM9B, TMIGD3, TMLHE,
TMOD3, TMPO, TMPOP2, TMPPE, TMPRSS9, TMSB4X, TMT1A, TMT1B, TMTC1, TMTC2, TMTC3, TMUB1, TMUB2, TMX1, TMX2, TMX2-CTNND1, TMX3, TNC, TNFAIP2, TNFAIP3, TNFAIP8, TNFRSF10B, TNFRSF10B-AS1, TNFRSF10C, TNFRSF11A,
TNFRSF12A, TNFRSF13C, TNFRSF18, TNFRSF19, TNFRSF6B, TNFSF13, TNFSF18, TNIK, TNIP1, TNIP2, TNIP3, TNK1, TNK2, TNKS, TNKS2, TNKS2-DT, TNNC2, TNNI3K, TNNT1, TNPO1, TNPO2, TNPO3, TNRC18, TNRC6A, TNRC6B,
TNRC6C, TNS1, TNS2, TNS2-AS1, TNS3, TNS4, TNXB, TOB1, TOB1-AS1, TOB2, TOE1, TOM1, TOMM20L, TOMM22, TOMM40, TOMM5, TOMM6, TONSL, TOP1, TOP1MT, TOP2A, TOP2B, TOP3A, TOP3B, TOP6BL,
TOPBP1, TOPORS, TOR1A, TOR1AIP1, TOR1AIP2, TOR1B, TOR2A, TOR4A, TOX, TOX-DT, TOX3, TP53, TP53BP2, TP53I13, TP53I3, TP53INP1, TP53INP2, TP53RK, TP53TG1, TP53TG5, TP73, TPBG, TPCN2, TPD52, TPD52L1,
TPD52L2, TPGS1, TPGS2, TPH2, TPI1, TPI1P2, TPK1, TPM1, TPM2, TPM4, TPMT, TPP2, TPR, TPRA1, TPRG1, TPRG1L, TPRG1LP1, TPRKB, TPSP2, TPST2, TPT1, TPTE2-AS1, TPX2, TRA2A, TRA2B,
TRABD, TRABD-AS1, TRABD2B, TRAC, TRADD, TRAF1, TRAF2, TRAF3, TRAF3IP2, TRAF3IP2-AS1, TRAF4, TRAF6, TRAF7, TRAIP, TRAJ10, TRAJ23, TRAJ27, TRAJ29, TRAJ3, TRAJ31, TRAJ54, TRAJ55, TRAJ56, TRAJ57, TRAJ58,
TRAJ59, TRAJ60, TRAJ7, TRAK1, TRAK2, TRAM1, TRAM2, TRAM2-AS1, TRAP1, TRAPPC1, TRAPPC10, TRAPPC11, TRAPPC2B, TRAPPC3, TRAPPC4, TRAPPC5, TRAPPC6B, TRAPPC8, TRAPPC9, TRAV30, TRAV36DV7, TRBV12-2, TRBV23OR9-2, TRCR1, TRD-AS1,
TRDMT1, TRDV1, TREX1, TRIB1, TRIB2, TRIB3, TRIDDENT, TRIL, TRIM13, TRIM14, TRIM15, TRIM2, TRIM21, TRIM22, TRIM23, TRIM24, TRIM25, TRIM26, TRIM28, TRIM29, TRIM3, TRIM33, TRIM35, TRIM36, TRIM37,
TRIM38, TRIM39, TRIM4, TRIM41, TRIM45, TRIM47, TRIM5, TRIM52, TRIM55, TRIM59, TRIM6, TRIM6-TRIM34, TRIM65, TRIM67, TRIM68, TRIM69, TRIM7, TRIM71, TRIM8, TRIM9, TRIO, TRIOBP, TRIP10, TRIP11, TRIP12,
TRIP13, TRIP4, TRIP6, TRIQK, TRIT1, TRMO, TRMT1, TRMT10C, TRMT11, TRMT112, TRMT1L, TRMT2A, TRMT44, TRMT5, TRMT61A, TRMT9B, TRMU, TRNAU1AP, TRNP1, TRNT1, TROAP, TRPC1, TRPC4, TRPC4AP, TRPC7,
TRPM1, TRPM3, TRPM6, TRPS1, TRPT1, TRPV1, TRPV2, TRUB1, TRUB2, TSACC, TSC1, TSC2, TSC22D1, TSC22D2, TSC22D3, TSC22D4, TSEN15, TSEN2, TSEN34, TSEN54, TSFM, TSG101, TSGA10, TSHR, TSHZ1,
TSHZ2, TSHZ3, TSKU, TSLIG1, TSLIG3B, TSLIG3C, TSLP, TSN, TSNARE1, TSNAXIP1, TSPAN1, TSPAN10, TSPAN12, TSPAN17, TSPAN18, TSPAN19, TSPAN32, TSPAN4, TSPAN5, TSPAN6, TSPAN9, TSPAN9-IT1, TSPYL1, TSPYL2, TSR1,
TSR2, TSR3, TSSC4, TST, TSTD2, TTBK1, TTBK2, TTC12, TTC16, TTC17, TTC19, TTC21A, TTC21B, TTC22, TTC23, TTC27, TTC28, TTC28-AS1, TTC3, TTC31, TTC32, TTC34, TTC36-AS1, TTC38, TTC39B,
TTC39C, TTC4, TTC41P, TTC6, TTC7A, TTC7B, TTC7B-AS1, TTC7B-AS2, TTC8, TTC9B, TTC9C, TTF2, TTI1, TTI2, TTK, TTL, TTLL1, TTLL10, TTLL11, TTLL11-IT1, TTLL4, TTLL5, TTLL6, TTLL7, TTLL9,
TTPA, TTPAL, TTYH2, TTYH3, TUBA1A, TUBA1B, TUBA1C, TUBA3FP, TUBA4A, TUBB, TUBB2A, TUBB3, TUBB4B, TUBB6, TUBB8P2, TUBGCP2, TUBGCP3, TUBGCP4, TUBGCP6, TUFM, TUFT1, TULP3, TULP4, TUNAR, TUT1,
TUT7, TVP23B, TWF1, TWF2, TWF2-DT, TWSG1, TWSG1-DT, TXLNA, TXN, TXN2, TXNDC11, TXNDC12, TXNDC15, TXNDC17, TXNDC8, TXNDC9, TXNIP, TXNL1, TXNL4A, TXNL4B, TXNRD1, TXNRD1-AS1, TXNRD2, TXNRD3, TYK2,
TYMP, TYMS, TYRP1, TYSND1, TYW1, TYW2, TYW3, TYW5, TZMP1, U2SURP, U2SURP-AS1, U47924.1, U47924.2, UACA, UAP1, UAP1L1, UBA1, UBA2, UBA3, UBA5, UBA52, UBA6, UBA6-DT, UBA7, UBAC2,
UBALD2, UBAP1, UBAP2, UBAP2L, UBASH3B, UBB, UBC, UBE2B, UBE2C, UBE2D1, UBE2D2, UBE2D3, UBE2D4, UBE2E1, UBE2E3, UBE2G1, UBE2G2, UBE2H, UBE2I, UBE2J2, UBE2L5, UBE2L6, UBE2M, UBE2N, UBE2O,
UBE2Q1, UBE2Q2, UBE2Q2P1, UBE2R2, UBE2S, UBE2V1, UBE2V1P4, UBE2V2, UBE2W, UBE2Z, UBE3A, UBE3B, UBE3C, UBE3D, UBE4A, UBFD1, UBIAD1, UBL3, UBL4A, UBL7, UBL7-DT, UBN1, UBN2, UBOX5, UBOX5-AS1,
UBQLN1, UBQLN1-AS1, UBR1, UBR4, UBR5, UBR7, UBTD1, UBTD2, UBTF, UBXN1, UBXN2A, UBXN2B, UBXN4, UBXN6, UBXN7, UCHL1-DT, UCHL3, UCHL5, UCK1, UCKL1, UEVLD, UFD1-AS1, UFL1, UFSP2, UGCG,
UGDH, UGDH-AS1, UGGT1, UGGT2, UGP2, UGT1A6, UGT2B7, UHMK1, UHRF1, UICLM, UIMC1, ULBP1, ULBP2, ULK1, ULK2, ULK3, ULK4, UMAD1, UMPS, UNC119B, UNC13B, UNC13D, UNC50, UNC5B, UNC79,
UNC80, UNKL, UPF1, UPF3A, UPF3B, UPK3A, UPP1, UPP2, UQCC1, UQCC4, UQCC5, UQCC6, UQCR11, UQCRB, UQCRBP2, UQCRC2, UQCRFS1-DT, UQCRH, URAHP, URB2, URGCP, URGCP-MRPS24, UROS, USB1, USE1,
USF1, USH1G, USHBP1, USP1, USP10, USP13, USP14, USP15, USP16, USP19, USP2, USP2-AS1, USP20, USP22, USP24, USP25, USP27X, USP28, USP3, USP3-AS1, USP30, USP31, USP32, USP33, USP34,
USP34-DT, USP35, USP36, USP37, USP38, USP38-DT, USP39, USP40, USP42, USP45, USP46, USP47, USP48, USP53, USP54, USP6NL-AS1, USP7, USP7-AS1, USPL1, UST, UTP11, UTP18, UTP20, UTP3, UTP4,
UTRN, UTS2, UTS2B, UVSSA, VAC14, VAMP2, VAMP4, VAMP7, VAMP8, VANGL1, VAPA, VAPB, VARS1, VARS2, VASH1, VASN, VASP, VAT1, VAT1L, VAV2, VAV3, VCAM1, VCAN, VCF1, VCL,
VCPIP1, VCPKMT, VDAC1, VDAC2, VEGFA, VEGFB, VEZT, VGF, VGLL3, VGLL4, VHL, VIM, VIM-AS1, VIP, VIPAS39, VIPR2, VIRMA, VIRMA-DT, VKORC1, VLDLR-AS1, VMA12, VMAC, VMP1, VNN2, VOPP1,
VPS13A, VPS13A-AS1, VPS13B, VPS13B-DT, VPS13D, VPS16, VPS25, VPS26A, VPS26B, VPS26C, VPS28, VPS29, VPS33A, VPS33B-DT, VPS35L, VPS36, VPS37A, VPS37B, VPS37C, VPS37D, VPS41, VPS45, VPS4B, VPS51, VPS52,
VPS53, VPS54, VPS72, VPS9D1, VRK2, VRK3, VRTN, VSIG10, VSNL1, VSTM2A, VSTM2L, VTA1, VTI1A, VTI1B, VTRNA1-1, VTRNA1-3, VWA1, VWA2, VWA5A, VWA5B2, VWA7, VWA8, VWA8-AS1, VWC2L, VWCE,
VXN, WAC, WAPL, WAPL-DT, WARS1, WARS2, WARS2-AS1, WASF1, WASF2, WASHC2C, WASHC2FP, WASHC5, WASL, WASL-DT, WBP1, WBP2, WBP4, WDCP, WDFY1, WDFY2, WDFY3, WDFY3-AS2, WDHD1, WDPCP, WDR1,
WDR11, WDR11-DT, WDR12, WDR13, WDR18, WDR24, WDR25, WDR26, WDR27, WDR3, WDR31, WDR33, WDR35, WDR35-DT, WDR36, WDR37, WDR38, WDR4, WDR41, WDR43, WDR45B, WDR46, WDR47, WDR48, WDR5,
WDR53, WDR54, WDR55, WDR59, WDR6, WDR62, WDR64, WDR7, WDR70, WDR70P1, WDR73, WDR74, WDR75, WDR77, WDR81, WDR82, WDR83, WDR83OS, WDR87, WDR89, WDR90, WDR91, WDR93, WDSUB1, WEE1,
WEE2-AS1, WFDC2, WFDC21P, WFDC3, WHR1, WHRN, WHSC1L2P, WIPF1, WIPF2, WIPI1, WIZ, WLS, WNK1, WNK2, WNK4, WNT10A, WNT2B, WNT3, WNT3A, WNT4, WNT5A, WNT5B, WNT7A, WRAP53, WRN,
WRNIP1, WSB1, WSB2, WTAP, WTIP, WWC1, WWC2, WWC2-AS2, WWOX, WWP1, WWP2, WWTR1, WWTR1-AS1, XBP1, XDH, XKR4, XKR5, XKR9, XPNPEP1, XPNPEP3, XPO1, XPO5, XPO6, XPOT, XPOTP1,
XPR1, XRCC2, XRCC3, XRCC6, XRN1, XRRA1, XTBD1, XXYLT1, XYLB, YAE1, YAE1-DT, YAF2, YAP1, YAP1-DT, YARS1, YARS2, YBEY, YBX1, YBX3, YEATS4, YES1, YIF1A, YIF1B, YIPF2, YIPF4,
YIPF6, YJU2, YJU2B, YLPM1, YME1L1, YOD1, YPEL1, YPEL2, YPEL3, YPEL3-DT, YPEL4, YPEL5, YRDC, YTHDC1, YTHDC2, YTHDF1, YTHDF2, YTHDF3, YTHDF3P1, YWHAE, YWHAG, YWHAQ, YWHAZ, YY1, YY1AP1,
Y_RNA, Z82217.1, Z82244.2, Z83818.2, Z93241.1, Z93930.2, Z94721.1, Z95114.4, Z95331.1, Z97205.2, Z98752.4, Z99572.1, Z99774.1, Z99943.1, ZACN, ZAR1L, ZBBX, ZBED1, ZBED11, ZBED3-AS1, ZBED4, ZBED5, ZBED5-AS1, ZBED6, ZBED8,
ZBED8L, ZBTB1, ZBTB10, ZBTB11, ZBTB11-AS1, ZBTB12, ZBTB14, ZBTB16, ZBTB17, ZBTB18, ZBTB2, ZBTB20, ZBTB21, ZBTB22, ZBTB25, ZBTB26, ZBTB34, ZBTB35, ZBTB37, ZBTB38, ZBTB4, ZBTB40, ZBTB41, ZBTB44, ZBTB44-DT,
ZBTB45, ZBTB46, ZBTB48, ZBTB7A, ZBTB7B, ZBTB7C, ZC2HC1A, ZC2HC1C, ZC3H10, ZC3H12A, ZC3H12C, ZC3H13, ZC3H14, ZC3H15, ZC3H18, ZC3H3, ZC3H4, ZC3H6, ZC3H7A, ZC3H7B, ZC3H8, ZC3HAV1, ZC3HC1, ZCCHC14, ZCCHC17,
ZCCHC2, ZCCHC24, ZCCHC7, ZCCHC8, ZCCHC9, ZCRB1, ZCWPW1, ZCWPW2, ZDBF2, ZDHHC11, ZDHHC12, ZDHHC14, ZDHHC16, ZDHHC17, ZDHHC18, ZDHHC2, ZDHHC20, ZDHHC21, ZDHHC24, ZDHHC3, ZDHHC4, ZDHHC5, ZDHHC6, ZDHHC7, ZDHHC8,
ZDHHC9, ZEB1, ZEB1-AS1, ZEB2, ZER1, ZFAND1, ZFAND2A, ZFAND2A-DT, ZFAND3, ZFAND3-DT, ZFAND5, ZFAND6, ZFAS1, ZFAT, ZFHX2, ZFHX3, ZFHX4, ZFHX4-AS1, ZFP1, ZFP14, ZFP30, ZFP36L1, ZFP36L2, ZFP41, ZFP62,
ZFP64, ZFP69, ZFP69B, ZFP91, ZFP91P1, ZFPM1, ZFR, ZFTA, ZFTRAF1, ZFX, ZFY, ZFYVE1, ZFYVE16, ZFYVE21, ZFYVE26, ZFYVE9, ZGPAT, ZGRF1, ZHX1, ZHX1-C8orf76, ZHX2, ZHX3, ZIC1, ZIC2, ZIC4,
ZIM2, ZKSCAN1, ZKSCAN2, ZKSCAN2-DT, ZKSCAN4, ZKSCAN5, ZKSCAN7, ZKSCAN8, ZMAT1, ZMAT3, ZMIZ1, ZMIZ1-AS1, ZMIZ2, ZMPSTE24, ZMYM2, ZMYM4, ZMYM5, ZMYM6, ZMYND11, ZMYND15, ZMYND19, ZMYND8, ZNF101, ZNF106, ZNF107,
ZNF12, ZNF121, ZNF135, ZNF140, ZNF143, ZNF143-AS1, ZNF146, ZNF148, ZNF16, ZNF160, ZNF174, ZNF18, ZNF180, ZNF181, ZNF184, ZNF189, ZNF202, ZNF207, ZNF212, ZNF213, ZNF213-AS1, ZNF217, ZNF219, ZNF22-AS1, ZNF222,
ZNF227, ZNF23, ZNF234, ZNF235, ZNF236, ZNF236-DT, ZNF24, ZNF248, ZNF25-DT, ZNF250, ZNF251, ZNF252P, ZNF252P-AS1, ZNF260, ZNF263, ZNF266, ZNF267, ZNF271P, ZNF274, ZNF276, ZNF277, ZNF280D, ZNF281, ZNF286A, ZNF292,
ZNF3, ZNF300, ZNF316, ZNF319, ZNF32, ZNF329, ZNF335, ZNF337, ZNF337-AS1, ZNF33B, ZNF341-AS1, ZNF343, ZNF346, ZNF354B, ZNF354C, ZNF362, ZNF365, ZNF367, ZNF384, ZNF385B, ZNF385D-AS2, ZNF391, ZNF395, ZNF397, ZNF398,
ZNF407-AS1, ZNF408, ZNF414, ZNF417, ZNF419, ZNF420, ZNF423, ZNF425, ZNF428, ZNF436, ZNF436-AS1, ZNF438, ZNF444, ZNF445, ZNF460, ZNF460-AS1, ZNF470, ZNF470-DT, ZNF473, ZNF474, ZNF475, ZNF48, ZNF484, ZNF487, ZNF496,
ZNF497, ZNF500, ZNF501, ZNF503, ZNF503-AS1, ZNF503-AS2, ZNF507, ZNF510, ZNF511, ZNF511-PRAP1, ZNF512B, ZNF513, ZNF516, ZNF516-AS1, ZNF517, ZNF518A, ZNF521, ZNF524, ZNF527, ZNF529, ZNF529-AS1, ZNF532, ZNF546, ZNF547, ZNF548,
ZNF555, ZNF557, ZNF558, ZNF561, ZNF561-AS1, ZNF563, ZNF564, ZNF565, ZNF566, ZNF566-AS1, ZNF57, ZNF574, ZNF576, ZNF577, ZNF579, ZNF580, ZNF581, ZNF583, ZNF584, ZNF592, ZNF594, ZNF594-DT, ZNF596, ZNF598, ZNF605,
ZNF606, ZNF606-AS1, ZNF608, ZNF609, ZNF613, ZNF614, ZNF616, ZNF619, ZNF621, ZNF622, ZNF623, ZNF628, ZNF629, ZNF638, ZNF639, ZNF641, ZNF644, ZNF646, ZNF649-AS1, ZNF652, ZNF652-AS1, ZNF653, ZNF654, ZNF664, ZNF668,
ZNF669, ZNF672, ZNF674, ZNF675, ZNF681, ZNF687, ZNF687-AS1, ZNF688, ZNF689, ZNF691-DT, ZNF692, ZNF692-DT, ZNF696, ZNF697, ZNF699, ZNF7, ZNF70, ZNF704, ZNF705A, ZNF706, ZNF710, ZNF713, ZNF718, ZNF721, ZNF74,
ZNF747-DT, ZNF749, ZNF76, ZNF767P, ZNF768, ZNF77, ZNF770, ZNF771, ZNF773, ZNF775, ZNF775-AS1, ZNF778, ZNF778-DT, ZNF780A, ZNF782, ZNF783, ZNF786, ZNF789, ZNF792, ZNF799, ZNF8, ZNF8-ERVK3-1, ZNF800, ZNF805, ZNF821,
ZNF836, ZNF837, ZNF839, ZNF84-DT, ZNF843, ZNF85, ZNF852, ZNF853, ZNF860, ZNF862, ZNF875, ZNF879, ZNF91, ZNF93, ZNFX1, ZNHIT1, ZNHIT6, ZNRD2, ZNRF1, ZNRF2, ZNRF3, ZNRF3-AS1, ZPLD1, ZRANB3, ZSCAN16,
ZSCAN16-AS1, ZSCAN2, ZSCAN22, ZSCAN26, ZSCAN29, ZSCAN30, ZSCAN31, ZSCAN32, ZSCAN5A, ZSCAN5A-AS1, ZSCAN9, ZSWIM3, ZSWIM6, ZSWIM7, ZSWIM8, ZSWIM9, ZW10, ZWILCH, ZXDC, ZYG11B, ZYX, ZZZ3
